# chr4 57456279 57457387

Organism: Gallus gallus
Source: miEAA, miRBase Cluster precursor

microRNAs (6):
gga-mir-1811, gga-mir-302a, gga-mir-302b, gga-mir-302c, gga-mir-302d, gga-mir-367
